Organism: Homo sapiens
Source: miEAA, miRTarBase mature

microRNAs (13):
hsa-miR-18a-5p, hsa-miR-3143, hsa-miR-3144-3p, hsa-miR-3662, hsa-miR-4307, hsa-miR-4760-5p, hsa-miR-543, hsa-miR-577, hsa-miR-6083, hsa-miR-8061, hsa-miR-875-5p, hsa-miR-889-3p, hsa-miR-98-5p

microRNA set: GDAP2
